# mmu-miR-205-3p

Organism: Mus musculus
Source: DIANA-TarBase v9

Targets supported by HITS-CLIP (10):
Hprt1 Zfyve26 Tax1bp1 Ankfy1 Tes Crtc3 Tnrc6a Sh3bp2 Atp6v0b Rbm15b
